Organism: Drosophila melanogaster
Source: FlyEnrichr library GO Biological Process 2018
Set type: genes annotated to a Gene Ontology biological process

Genes (68):
Act42A, Act57B, Act5C, ALiX, alphaSnap, alphaTub84D, Apc2, aurB, Bap55, borr, Caf1-55, Cap-G, CG10068, CG17493, CG30183, CG31802, CG7236, chic, cv-c, CycB, CycB3, Det, dia, Drp1, dup,
Fad2, feo, gammaCOP, Incenp, l(2)gd1, Mink, Myb, Nipped-A, nullo, Ocrl, pav, pbl, pim, Pkn, pnut, Rab1, Rab35, rho, Rho1, Rint1, Rok, Rop, sau, scra, Sec5,
Septin1, Septin2, Septin4, Septin5, shrb, slam, Slik, sqh, sti, stmA, Synd, Syx1A, Syx5, thr, tsr, tum, zip, Zw10

Set: cytoskeleton-dependent cytokinesis (GO:0061640)
